r7 part of the trigeminal column
Mus musculus (genes given as human orthologs), Harmonizome dataset Allen Brain Atlas Adult Mouse Brain Tissue Gene Expression Profiles

Set type: tissue
Association: gene-tissue associations by differential expression of gene across tissues
Measurement: gene expression by in situ hybridization

High expression (198):
MDGA2, ASPG, ZKSCAN2, PAX8, TACR2, DSCC1, EVPL, CHRNG, MYO1A, G6PC2, TIMM17A, CORO6, APH1A, TPMT, JAKMIP2, TYW2, RNF208, STPG3, OTOA, DUSP28, GNE, HIGD1A, TERB2, STIP1, GIMAP1-GIMAP5,
PIGO, COMTD1, COQ3, ZCWPW2, KLHL40, SLAIN1, HIKESHI, PNKD, NUP54, NSD1, CREB3L2, TTI2, NKRF, THEM6, QTRT2, TMEM25, TEKT5, CCDC68, NOD1, ACO2, ALKBH6, EIF4B, KCNJ13, CAVIN1, CBLIF,
SMIM19, SLC9D1, NR1H2, CLUH, IDO1, POLM, BNIP3, ADAM7, UBE2R2, TLK2, HAPLN1, GHRH, TAS1R3, CST9L, KRT13, NIPAL1, PRELID3A, DIPK1A, FBXO5, SIT1, MSH2, OGG1, BACC1, TRIM37, SHROOM2,
STEAP4, SYNCRIP, MTPAP, GEN1, BABAM1, CDH7, ASIC5, SIGLEC1, MRPL45, TMEM160, SPAST, SEC14L4, SKP1, SPICE1, CNTNAP1, UBQLN1, C5orf47, ANKRD16, GLIS2, GPR63, FKBP2, CSNK1G2, NAP1L2, PTH1R, NAT9,
POLD3, RAB32, LYSMD1, GPR143, PTGFR, RNF157, CCDC102A, ZNHIT1, FARSA, TTC33, FAM111A, COL4A6, GP6, WDTC1, KCNAB3, ALMS1, SLC39A4, BCKDHB, PSTK, EHMT2, EMILIN1, DPP9, NIT1, ECI2, SCRT1,
MAT1A, KCNJ1, TAF1B, ZNF398, FBXW2, GJA3, COL14A1, ADAM23, KLF8, EPC2, CHMP3, ING5, NR2C2AP, TCAF2, NCS1, ADAM32, GP2, THG1L, EAF1, SLC60A2, SYNE4, KARS1, TEN1, COX5A, OR13G1,
MARF1, CYP2R1, NDUFV1, CMC1, ASB12, AANAT, NDUFA12, LIN54, HSD17B7, VSNL1, AMPH, MVB12B, CHRNB1, DIS3, DNAJC25, CMPK2, DCAF15, C1orf216, SAXO6, ZNF444, CENPL, HOXA2, GSC, MPP1, RARRES1,
WDR81, CHD6, BEND6, MAP2K7, URB2, GPR157, LRP3, RBIS, DNMT3A, CPLX1, TAGLN2, VAMP8, RTP1, MICU3, PARP16, LYSMD2, NAT10, GOLT1B, NUPR2, CAPRIN1, RBMS1, AFF3, INTS6L

Low expression (192):
MATN4, CYP7B1, TMEM119, XRCC4, GPR132, CES4A, CYYR1, PRR14, UBE2T, DIAPH3, COL18A1, TBC1D32, TPD52, PTK2, TPM3, ANAPC16, CCNYL1, LSR, CRIP1, SNAI3, CPXM2, SUCO, SMC1B, PRRC1, SLC8B1,
TMEM179B, NR2F1, CXCL12, RAD51C, MYOM3, SH3YL1, SCARF1, NHLRC3, FGF3, FMO1, ANG, SMAD9, NIPAL2, CLBA1, CFAP95, EPOR, MAST3, FERRY3, AKT2, CABP5, PIERCE2, C8orf76, MCFD2, CCDC180, CAV3,
KIF4A, BRDT, MIS12, CFI, CHD1, SELENOK, TBC1D21, SCP2D1, FXR2, LRP4, RHBDL1, OR10P1, MAMDC2, RNASE13, TMEM154, KIF16B, CCL25, DYNLRB2, ILK, KRI1, MYO1B, APOLD1, ZDHHC18, PLB1, PCDHGA2,
CRYM, OPLAH, EMX2, WLS, SYTL4, APOF, C1QTNF2, NEDD8, SNAI1, TBC1D13, OXCT1, DNAJC4, MTMR4, POPDC1, ADAMTS15, GRM1, CHD3, DPY19L2, PDE5A, QPCT, DGKG, SLC14A2, CYC1, RNASE2, VMAC,
TOLLIP, FAM180A, CIMIP6, RCN3, EGFL7, IL31RA, IGFBP1, BTBD7, MAB21L3, SETDB2, FOS, ANKRD44, KRTCAP3, RTL6, P4HA1, PPRC1, AFF1, TES, SYT6, HPDL, TNFSF4, PSMG3, GMEB1, VPS13C, SEMA4C,
LYG2, NRARP, GPR4, KRAS, OSGEP, LZIC, OR4D6, CNOT6L, MFSD11, INPP5D, SLC6A20, SLCO1A2, EVC, KMT5B, CNPY4, IFIT1B, PTGS2, ADAMTS8, ZDHHC14, KRT15, STAT6, MRGPRX4, KCNMB4, GDA, CYP17A1,
XYLT2, CGA, RNF2, HACL2, FAM162B, PCBP4, KCNG3, NUPR1, SELENOW, RIPOR2, FBXW4, COMMD2, TRPS1, OR10W1, LURAP1, DDB2, C3AR1, KCTD21, DNAH5, CCNG1, SGCE, RRAGD, DAPP1, TRAFD1, TMEM95,
FERMT1, VGLL2, EHD2, TAS2R10, HK3, IFT38, WDPCP, RSBN1, HECA, EIF4EBP1, AUP1, SLC25A42, ZNF565, FAM229B, PLAC1, BORCS7, C11orf91
